Organism: Mus musculus
Source: Alliance of Genome Resources disease annotations
Evidence codes: IEA electronic annotation; TAS traceable author statement

Associated genes (1):
- Hsd17b3: implicated, TAS (Hsd17b3<tm1.2Mpo>) PMID:32190925 | implicated via orthology, IEA based on HSD17B3 (Hsa)

Further genes annotated to more specific terms (1):
Hsd17b4

Disease: 17-beta hydroxysteroid dehydrogenase 3 deficiency
A pseudohermaphroditism characterized by undermasculinization in males including hypoplastic-to-normal internal genitalia with female external genitalia and the absence of a prostate, impaired testicular synthesis of testosterone resulting in insufficient formation of dihydrotestosterone during fetal development and resulting in pseudohermaphroditism in males that has material basis in homozygous or compound heterozygous mutation of the HSD17B3 gene on chromosome 9q22.
Identifier: DOID:0112248
Synonyms: 17-alpha ketosteroid reductase deficiency of testis; 17-beta-hydroxysteroid dehydrogenase deficiency; 17-Beta Hydroxysteroid Dehydrogenase III Deficiency; 17-Hydroxysteroid Dehydrogenase Deficiency; 17-ketoreductase deficiency; 17-ketosteroidreductase deficiency
Parent terms: is a autosomal recessive disease; is a gynecomastia; is a steroid inherited metabolic disorder; is a pseudohermaphroditism; is a 46, XY Disorders of Sex Development
Child terms with annotated genes: D-bifunctional protein deficiency (1)
